Organism: Homo sapiens
Source: Harmonizome dataset GeneRIF Biological Term Annotations
Set type: biological term
Association: gene-biological term associations from literature-supported statements describing functions of genes
Measurement: association by literature curation

Genes (16):
ADIPOQ, AZU1, CEACAM1, CEBPA, CEBPE, CSF3R, ELANE, GZMB, HAX1, ITGB2, LBR, LEF1, MIR130A, MNAT1, PRTN3, RXRA

Gene list: granulopoiesis
